# T helper(Th) cell, Vagina, Vulvar squamous cell carcinoma

Organism: Homo sapiens
Source: CellMarker 2.0
Tissue: Vagina
Condition: Vulvar squamous cell carcinoma

Marker genes (1):
- CD3: experiment (PMID 31481117)

Papers: High numbers of activated helper T cells are associated with better clinical outcome in early stage vulvar cancer, irrespective of HPV or p53 status. Journal for immunotherapy of cancer 2019 (PMID 31481117)
